Set: 18757322-TableS2
Species: Homo sapiens
Database: Harmonizome dataset GeneSigDB Published Gene Signatures
Study: PMID:18757322
Link: http://genesigdb.org/genesigdb/signaturedetail.jsp?signatureId=18757322-TableS2
Set type: PubMedID
Association: gene-PubMedID associations by PubMedID of publication reporting gene signature
Measurement: association by data aggregation

Genes (131):
ABCE1, ABCF2, ACTA2, ACTG2, ADAP1, ADAP2, AIMP2, AK2, AMD1, B4GALT2, BRIX1, BYSL, C6orf62, CCDC85B, CCND3, CCNE2, CDC14B, CHPF2, CIAPIN1, CSE1L, CSRP1, CTPS1, CYP51A1, DBN1, DDX21,
DKC1, DLST, E2F6, EGR2, EGR3, EIF2B3, ETV5, EXOSC2, FARSA, FHL2, FLAD1, FSCN1, FUBP1, GART, GMNN, GPC1, HARS1, HMGCR, HMGCS1, HMOX2, HNRNPD, HOMER3, HSPH1, IDI1, IL2RB,
ISG20L2, JMJD6, KDELR3, LETM1, LHX2, LOXL1, LRP8, MALL, MCM6, METTL1, MGLL, MICALL1, MRPS12, MRPS17, MRTO4, MSMO1, MSX1, MTRR, MYBBP1A, NAA10, NIP7, NLE1, NOC3L, NOL10, NOL6,
NOLC1, NOP16, NOP2, NOP56, NQO2, NXT1, OLFM1, ORMDL2, PCYT2, PDCD11, PDCD5, PEA15, PES1, PHLDA2, PLAUR, PMM2, PNN, PPAN, PPIF, PTP4A3, PTRH2, PUM3, PUS1, RBM25, RCE1,
RPP40, RRP1B, RRP9, RRS1, SLC16A1, SLC19A1, SLC25A22, SLC25A44, SLC4A7, SLC5A6, SPHK1, SRF, SRRD, SRSF7, TCERG1, TIMM10B, TIMM17A, TIMM8A, TMEM97, TNFRSF21, TPM1, TRIM14, TSEN2, TUBB6, VCL,
VDR, WDR1, WDR4, WDR46, ZNF473, ZNF593
